negative regulation of female gonad development
Gallus gallus, Gene Ontology annotations

Any process that stops, prevents, or reduces the frequency, rate or extent of female gonad development.

Identifier: GO:2000195
Synonyms: negative regulation of ovarian development; negative regulation of ovary development
Parent terms: is a negative regulation of gonad development; is a regulation of female gonad development
Regulates: negatively regulates female gonad development
Aspect: biological process
Evidence codes: IEA electronic annotation

Genes annotated directly (2):
- NR5A1 (nuclear receptor subfamily 5 group A member 1): involved in, IEA
- ZFPM2 (zinc finger protein, FOG family member 2): involved in, IEA
